Disease: Temperature instability
Species: Homo sapiens
Database: DisGeNET, all sources
UMLS: C1820737
Class: Finding

Score 0.1 to 0.3 (12):
- DDC (dopa decarboxylase)
- SLC18A2 (solute carrier family 18 member A2)
- SPR (sepiapterin reductase)
- KMT2B (lysine methyltransferase 2B)
- POMP (proteasome maturation protein)
- MAGEL2 (MAGE family member L2)
- QRICH1 (glutamine rich 1)
- VPS11 (VPS11 core subunit of CORVET and HOPS complexes)
- ALG1 (ALG1 chitobiosyldiphosphodolichol beta-mannosyltransferase)
- SLC25A19 (solute carrier family 25 member 19)
- AFG2A (AAA ATPase AFG2A)
- ALG11 (ALG11 alpha-1,2-mannosyltransferase)
